Organism: Homo sapiens
Source: DGIdb

Targets (12):
- ABCG2 (ATP binding cassette subfamily G member 2 (JR blood group)): DTC
- ADRA1A (adrenoceptor alpha 1A): inhibitor; GuideToPharmacology, TEND, TdgClinicalTrial
- ADRA1B (adrenoceptor alpha 1B): inhibitor; GuideToPharmacology, TEND, TdgClinicalTrial
- ADRA1D (adrenoceptor alpha 1D): inhibitor; GuideToPharmacology, TEND, TTD, TdgClinicalTrial
- ADRA2A (adrenoceptor alpha 2A): inhibitor; GuideToPharmacology
- ADRA2B (adrenoceptor alpha 2B): inhibitor; GuideToPharmacology
- ADRA2C (adrenoceptor alpha 2C): inhibitor; GuideToPharmacology
- AR (androgen receptor): DTC
- CYP3A4 (cytochrome P450 family 3 subfamily A member 4): DTC
- HSD17B10 (hydroxysteroid 17-beta dehydrogenase 10): DTC
- MAPK8 (mitogen-activated protein kinase 8): NCI
- NOS1 (nitric oxide synthase 1): NCI

Compound: PRAZOSIN
